keratoacanthoma
Homo sapiens, Enrichr library DisGeNET

Set type: genes associated with a disease
Resource: https://www.disgenet.org

Genes (47):
APC, AREG, BRAF, CCND1, CD274, CD44, CDKN1A, CDKN1B, CDKN2A, CRISP2, CTNNB1, DMKN, FAP, FAS, FGFR3, HRAS, IL13, LTA, MAP2K7, MLH1, MMP10, MMP13, MMP19, MMP2, MMP7,
MMP9, MRC1, MSH2, MSH6, MT-CO2, PCNA, PI3, PIK3CA, PRSS55, PTGS2, RAF1, RMDN3, S100A7, S100A9, SPZ1, STK11, TERT, THBS1, TNF, TP53, XPC, ZHX2
